# N-glycan processing to lysosome

Organism: Homo sapiens
Source: Gene Ontology annotations
Aspect: biological process
Evidence codes: IBA biological aspect of ancestor; IMP mutant phenotype; NAS non-traceable author statement

The modification of high-mannose N-glycans by UDP-N-acetylglucosamine-lysosomal-enzyme N-acetylglucosaminephosphotransferase and the subsequent removal of the N-acetylglucosamine residues yielding mannose-6-P that occurs in the ER-Golgi apparatus to N-glycans destined for the lysosome.

Genes annotated directly (2):
- GNPTAB (N-acetylglucosamine-1-phosphate transferase subunits alpha and beta): involved in, IMP PMID:19938078; IMP PMID:25505245; NAS PMID:25505245; IBA
- GNPTG (N-acetylglucosamine-1-phosphate transferase subunit gamma): involved in, NAS PMID:25505245

Complexes and other annotated entities (1):
- N-acetylglucosamine-1-phosphotransferase complex: involved in, NAS PMID:25505245

Identifier: GO:0016256
Parent terms: is a N-glycan processing; part of protein targeting to lysosome
